Organism: Macaca mulatta
Source: Gene Ontology annotations
Aspect: molecular function
Further genes annotated only to more specific terms: 517
Evidence codes: IBA biological aspect of ancestor; IEA electronic annotation

Genes annotated directly (1):
- APP (amyloid beta precursor protein): enables, IBA

Genes annotated directly: enables, IEA (6):
AGRN, ENG, JAK2, LYN, PARK7, PRKCE

GO term: signaling receptor activator activity
The function of interacting (directly or indirectly) with receptors such that the proportion of receptors in the active form is increased.
Identifier: GO:0030546
Synonyms: signalling receptor activator activity
Parent terms: is a signaling receptor regulator activity; is a molecular function activator activity
Child terms with annotated genes: transmembrane receptor protein tyrosine kinase activator activity (11); acetylcholine receptor activator activity (3); receptor ligand activity (513)
